Organism: Homo sapiens
Source: miEAA, miRTarBase mature

microRNAs (5):
hsa-miR-125b-2-3p, hsa-miR-2681-5p, hsa-miR-335-5p, hsa-miR-4457, hsa-miR-513b-5p

microRNA set: CD101
